# TERF2 (telomeric repeat binding factor 2)

Organism: Homo sapiens
Source: TFLink, small- and large-scale evidence

Targets (1878):
AAMDC, AAR2, AARS2, AARSD1, AASDH, ABCA13, ABCF3, ABHD13, ABHD14A, ABHD15, ABHD18, ABHD3, ABRACL, ABRAXAS2, ABT1, ABTB2, ACAD10, ACAD8, ACBD6, ACCS, ACLY, ACO1, ACOT8, ACOX1, ACP6,
ACTN4, ACTR1A, ACTR2, ACTR6, ADAM22, ADAM28, ADAM33, ADAMTS6, ADAMTS8, ADAT3, ADCY3, ADGRF3, ADHFE1, ADK, ADNP, ADORA3, ADRM1, AFG2A, AFG2B, AFTPH, AGPAT4, AGPAT5, AIRIM, AKAP1, AKAP13,
AKAP3, AKR1B15, ALAD, ALDH16A1, ALDH1L1, ALDH6A1, ALDOA, ALG2, ALG8, ALKBH1, ALKBH3, ALKBH6, ALPK1, AMN1, ANAPC5, ANGPTL6, ANK2, ANKFY1, ANKK1, ANKRD13C, ANKRD13C-DT, ANKRD16, ANKRD26, ANKRD31, ANKRD34A,
ANKRD54, ANKS1A, AOAH, AP3B1, AP3M1, AP4B1, AP5Z1, APBA1, APBA3, APBB1IP, APBB3, APC, APEX1, API5, APOA2, APOBEC3H, APOL6, AQR, ARAF, ARF3, ARF6, ARFGAP2, ARFIP1, ARG2, ARHGAP12,
ARHGAP26, ARHGDIB, ARHGEF12, ARHGEF25, ARHGEF37, ARID1A, ARID4B, ARIH1, ARL14EP, ARL5A, ARL5B, ARL6IP4, ARPC5, ARSK, ASAP1, ASB7, ASDURF, ASF1A, ASH1L, ASIC1, ASL, ASNSD1, ATAD5, ATF6, ATF7IP,
ATG16L2, ATG2A, ATG3, ATG4C, ATG5, ATN1, ATP13A4, ATP1B3, ATP2B4, ATP2C1, ATP5F1A, ATP5F1B, ATP5F1C, ATP5MF-PTCD1, ATP5MG, ATP5MJ, ATP5MK, ATP6V0A1, ATP6V1E1, ATP6V1F, ATP6V1G1, ATP8A1, ATRIP, ATXN10, ATXN1L,
ATXN2L, ATXN7L3B, B4GALT4, B4GALT6, B9D1, BAG1, BATF3, BBIP1, BBS10, BBS7, BCDIN3D, BCHE, BCKDHB, BCL2L13, BECN1, BHLHE41, BIN2, BIVM, BIVM-ERCC5, BKGD, BLTP3A, BLVRA, BMS1, BOD1, BOD1L1,
BOLL, BORA, BORCS8, BRAP, BRI3, BRIX1, BRMS1, BSG, BSPRY, BST2, BTAF1, BTBD1, BTBD6, BTF3, BTF3L4, BTN3A1, BUB1B, C11orf71, C11orf98, C12orf42, C12orf60, C15orf40, C16orf46, C17orf100, C18orf32,
C19orf47, C1orf74, C1QTNF2, C20orf96, C2CD3, C2orf42, C2orf69, C3orf38, C3orf86P, C4orf33, C4orf46, C5orf63, C9orf72, CA14, CA3, CAB39L, CACUL1, CAGE1, CALCOCO1, CALCOCO2, CALCRL, CAMK2D, CAPN10, CAPZA1, CARM1,
CARNMT1, CASD1, CASKIN2, CASP8, CAVIN1, CBFB, CBR4, CBX1, CBX5, CBX6, CCDC102B, CCDC127, CCDC141, CCDC15, CCDC150, CCDC154, CCDC163, CCDC174, CCDC186, CCDC191, CCDC194, CCDC25, CCDC3, CCDC43, CCDC50,
CCDC97, CCL25, CCN2, CCNB1, CCPG1, CCR1, CCRL2, CCT6B, CCT8, CD101, CD164, CD19, CD27, CD28, CD320, CD37, CD63, CD68, CD79A, CD80, CDC14A, CDC42SE1, CDC5L, CDC6, CDC73,
CDCA8, CDH24, CDIN1, CDK11A, CDK17, CDK7, CDKL3, CDKN2C, CDV3, CELSR2, CELSR3, CENPF, CENPH, CENPK, CENPL, CENPQ, CENPU, CEP104, CEP128, CEP152, CEP290, CEP295, CERS5, CFAP298-TCP10L, CFAP418,
CFAP70, CFDP1, CGGBP1, CGRRF1, CHAMP1, CHCHD3, CHCHD7, CHD1L, CHMP1B, CHMP4A, CHMP5, CHMP7, CHRAC1, CHSY1, CHURC1, CHURC1-FNTB, CIAO2A, CIMAP3, CIT, CITED2, CITED4, CKS2, CLASP1, CLCC1, CLCN2,
CLCN3, CLEC2L, CLEC4M, CLEC6A, CLK3, CLNS1A, CLPP, CLPX, CMC1, CMKLR1, CMTM3, CMTM7, CNIH1, CNIH4, CNOT1, CNOT12, CNOT6L, CNPY2, CNPY4, CNST, CNTNAP2, CNTNAP5, CNTRL, CNTROB, COA4,
COG7, COG8, COL19A1, COL28A1, COMMD1, COMMD10, COMMD2, COMMD9, COP1, COPE, COPS2, COPS3, COPZ2, COQ10A, COQ10B, COX10, COX11, COX17, COX20, COX6A1, COX6B1, COX8A, CPAP, CPEB3, CPED1,
CPS1, CPSF7, CR2, CRADD, CRK, CRKL, CRLS1, CRNN, CSF1, CSF1R, CSGALNACT1, CSKMT, CSNK1A1, CSNK1G1, CSPP1, CSTF2, CSTPP1, CTBS, CTC1, CTH, CTNNA3, CTRB1, CTSS, CTTNBP2NL, CUEDC1,
CUEDC2, CUL9, CXCL10, CXCR6, CYB5A, CYB5B, CYB5D1, CYB5R5, CYCS, CYP2S1, CYP2U1, CYP2W1, DAB1, DAD1, DAPP1, DARS2, DBF4B, DBP, DBT, DCAF1, DCLRE1A, DCLRE1B, DCP1A, DCPH1, DCTD,
DCTN1, DCTN3, DCTN5, DCTN6, DCTPP1, DDX10, DDX18, DDX19A, DDX25, DDX49, DDX60, DECR1, DEDD2, DEF6, DEMA1, DENND4C, DENND5B, DESI1, DGUOK, DHDDS, DHDH, DHRS13, DHX8, DHX9, DIMT1,
DIPK1A, DIS3, DLG1, DLG2, DMGDH, DMTF1, DMWD, DNAJB1, DNAJC19, DNAJC25, DNAJC25-GNG10, DNAJC3, DNASE1L3, DNM2, DNMT3B, DNTTIP1, DOLK, DRC10, DRC12, DRC9, DRG1, DSN1, DTWD1, DUS1L, DUSP11,
DUT, DYNC1LI1, DYNC2H1, DYNC2I1, DYNC2I2, DYNLRB1, DYNLT1, EAF1, EAPP, EDEM3, EDN1, EEF2, EFCAB11, EFEMP2, EFHB, EFHD1, EFNA4, EFTUD2, EGFR, EGLN1, EGLN2, EHHADH, EID2B, EIF1AD, EIF2B1,
EIF2B2, EIF2B3, EIF2B4, EIF3A, EIF3K, EIF4A1, EIF4G2, EIPR1, ELF1, ELK3, ELMOD2, EMC4, EMC7, EME1, EML6, EMP3, EMSY, ENDOG, ENO4, ENPP4, ENTPD6, ENTPD7, EPB41L5, EPC1, EPDR1,
EPG5, EPRS1, EPSTI1, EREG, ERGIC2, ERGIC3, ERICH2, ERICH3, ERP44, ERVK3-1, ESF1, ESPL1, ESR2, ESRRG, ETAA1, ETFA, ETFB, ETFDH, EVI2A, EXD2, EXD3, EXO5, EXOSC1, EXOSC6, EXOSC9,
EYA3, EZH1, F11R, FABP4, FADD, FADS2, FAM114A2, FAM117A, FAM120AOS, FAM161A, FAM161B, FAM174A, FAM187A, FAM220A, FAM227B, FAM24B, FAM43B, FAM76A, FANCA, FANCI, FAS, FASTKD1, FAXDC2, FBH1, FBLN5,
FBXL19, FBXL5, FBXO15, FBXO16, FBXO34, FBXO36, FBXO38, FBXO46, FBXW7, FBXW9, FCGRT, FCMR, FCRLA, FEM1A, FGD2, FGF18, FGF9, FHIT, FIS1, FITM1, FITM2, FKBP10, FKBP1A, FLAD1, FLT3LG,
FLVCR2, FMO4, FNTB, FOSL1, FOXN3, FRRS1, FSD2, FUS, FUT7, FZR1, G0S2, G3BP2, GABARAPL2, GABPB2, GABRA6, GADD45GIP1, GALK2, GALNT11, GALNT3, GANC, GAPDHS, GAR1, GAS2, GAST, GATAD1,
GATB, GATM, GCSAM, GCSH, GEMIN2, GET1, GFER, GGCT, GGCX, GGT7, GIN1, GLB1L, GLCCI1, GLIPR1L1, GLO1, GLYR1, GMEB2, GMNN, GMPR2, GNAI3, GNGT2, GNLY, GNPDA2, GOLGA2, GOLGA5,
GOLGA7, GOLGB1, GOLM2, GOLPH3, GOLPH3L, GOLT1B, GORAB, GOSR2, GOT2, GPATCH4, GPN2, GPNMB, GPR132, GPR137C, GPR141, GPR15LG, GRAMD2B, GRAP2, GRK4, GRM7, GRN, GRPEL2, GSN, GSTO2, GSTZ1,
GTF2E1, GTF2F2, GTF2H3, GTF3C1, GTF3C6, GTPBP2, GTSE1, GXYLT1, H1-3, H2AC25, H2BC1, H2BC11, H2BC3, H3C1, H4C1, HACE1, HAO2, HAPLN4, HARS2, HAUS1, HAUS5, HAX1, HCK, HDGF, HELQ,
HELZ, HERC1, HERC5, HES7, HINFP, HINT3, HMBS, HNRNPA1, HNRNPM, HNRNPR, HNRNPUL2, HNRNPUL2-BSCL2, HOMER2, HOOK2, HPF1, HPGDS, HPS3, HPS6, HROB, HSD17B14, HSP90AA1, HSPA4, HSPBAP1, HUS1, HYCC1,
HYOU1, IARS1, IBTK, ICAM3, ICE2, IDH1, IER3IP1, IFI16, IFI35, IFI44L, IFNA2, IFNG, IFT38, IGF2BP2, IGHV3-35, IGLJ6, IGLV1-47, IGLV11-55, IGSF22, IKZF5, IL12A, IL12RB1, IL16, IL1RAP, IL23A,
IL5, IL7, ILF3, IMPDH1, ING4, ING5, INO80B, INO80B-WBP1, INPP5D, INSIG2, INSRR, INTS2, INTS4, IPCEF1, IPO11, IPPK, IQCF2, IQGAP2, IRAK4, IRF2BP1, IRF4, IRGQ, ISG20, IST1, ITCH,
ITFG2, ITGA4, ITGA5, ITGAL, ITGAX, ITGB3, ITGB8, ITPR1, JADE1, JMJD1C, JPH4, KANK4, KAT7, KATNBL1, KATNIP, KBTBD7, KCNA2, KCNG3, KCNN4, KCNQ5, KCTD20, KDM2A, KHDC4, KHDRBS1, KHSRP,
KIAA0319, KIAA0753, KIAA1191, KIF11, KIF18A, KIF1B, KIF20A, KIF22, KIF25, KIFBP, KIN, KLHDC4, KLHL20, KLHL27, KLHL3, KLHL42, KLHL6, KLHL7, KLK10, KNOP1, KPNA2, KPNB1, KRI1, KXD1, L3MBTL2,
LACRT, LAMTOR4, LARS1, LAT2, LAX1, LCK, LCMT2, LCN15, LCN9, LDHC, LEFTY2, LETM2, LGALS9, LIAT1, LILRB1, LIMD1, LIN52, LIN54, LIPH, LMAN2, LMAN2L, LMLN, LMO2, LNX1, LOC402624,
LONRF1, LOXL2, LPCAT2, LPXN, LRGUK, LRIG2, LRP10, LRP2BP, LRR1, LRRC34, LRRC40, LRRC45, LRRC46, LRRC8B, LSM10, LSM8, LUC7L3, LY9, LYL1, LYRM7, LYSMD1, LZTFL1, MACC1, MAFF, MAGOH,
MAGOHB, MAK, MAMSTR, MANF, MANSC4, MAP3K13, MAP9, MAPDA, MAPK14, MARCKS, MARCKSL1, MARK2, MBD4, MCC, MCFD2, MCM6, MCM8, MCM9, MCUR1, MDN1, MEAF6, MECR, MED11, MED18, MED27,
MED30, MED31, MED4, MED6, MEF2B, METTL13, METTL15, METTL16, METTL27, METTL3, MFAP1, MGAT2, MGST2, MIA2, MIB1, MICOS10, MICOS10-NBL1, MIPEP, MITD1, MKKS, MLF1, MLLT11, MMP24, MMUT, MNAT1,
MNS1, MOK, MORC3, MOSPD3, MPC1, MPHOSPH10, MPI, MPND, MRPL10, MRPL15, MRPL16, MRPL17, MRPL22, MRPL30, MRPL39, MRPL49, MRPL51, MRPL55, MRPL57, MRPL9, MRPS10, MRPS14, MRPS16, MRPS18C, MRPS21,
MRPS23, MRPS25, MRPS30, MRPS35, MRTFA, MS4A1, MT1M, MTCH1, MTDH, MTERF1, MTERF3, MTF2, MTFR1, MTHFD1L, MTHFD2, MTHFS, MTIF2, MTR, MTRES1, MTSS1, MVB12A, MYBBP1A, MYC, MYG1, MYO1G,
MYPOP, MZT1, N4BP2L1, NAA16, NAA30, NAA35, NAA38, NAE1, NAPA, NAT10, NAV1, NBL1, NBPF1, NBPF3, NCBP2, NCBP2AS2, NCEH1, NCKAP1L, NCOA2, NDRG2, NDRG4, NDUFA10, NDUFAB1, NDUFAF1, NDUFAF5,
NDUFB7, NDUFS1, NDUFS2, NDUFS5, NDUFV3, NECAP2, NEDD9, NEK11, NEK2, NEURL4, NF1, NF2, NFAT5, NFKBIE, NFKBIZ, NFXL1, NFYA, NIBAN1, NIBAN2, NIBAN3, NID1, NIT2, NKAP, NLRP3, NMNAT1,
NODAL, NOL11, NOL6, NOLC1, NOXO1, NPFF, NR2F1, NRXN2, NSL1, NSUN3, NSUN6, NT5C1A, NTF4, NUDT16, NUDT19, NUDT6, NUFIP2, NUGGC, NUMA1, NUP133, NUP160, NUP205, NUP214, NUP37, NUP42,
NUP50, NUP54, NUP85, NUS1, NWD1, OAS2, ODAD4, ODAPH, ODF2L, ODR4, OGFOD1, OMA1, OPA1, OPN3, OPN5, OR2W3, OR4D1, OR52B2, ORAI2, ORC2, ORMDL3, OSBPL3, OSBPL8, OXSR1, P4HTM,
PACC1, PACS1, PACS2, PAFAH1B2, PAK6, PALB2, PALM2AKAP2, PAN2, PANK3, PAPOLG, PARL, PARP15, PARP8, PARP9, PARPBP, PARVG, PATL1, PBRM1, PCDH1, PCDHGA12, PCDHGC3, PCF11, PCLAF, PCYOX1, PDCD10,
PDCD11, PDCD6, PDCD7, PDK3, PDSS2, PEA15, PEX11B, PEX26, PEX3, PEX39, PEX6, PFKM, PGBD4, PGBDF, PGLYRP1, PHACTR4, PHC3, PHF12, PHKG2, PHLPP1, PHTF2, PI3, PIBF1, PIERCE2, PIF1,
PIGL, PIGZ, PIK3CA, PIK3IP1, PIK3R1, PIK3R6, PIKFYVE, PINLYP, PIP4K2C, PIP5K1B, PITX1, PKIB, PKMYT1, PKN3, PLAAT2, PLCG2, PLEC, PLEK, PLEKHA6, PLEKHG7, PLGRKT, PLP2, PLPP3, PLPP6, PLRG1,
PLXDC1, PMIS2, PMM1, PMPCB, PNISR, PNN, PNPLA3, PNPLA8, PNRC1, PNRC2, POGLUT2, POLD4, POLDIP3, POLK, POLR2B, POLR2K, POP5, POT1, POU2F1, PPAN, PPFIA3, PPIG, PPIH, PPM1G, PPM1K,
PPME1, PPP1R12C, PPP1R35, PPP1R3E, PPP2R1A, PPP2R5B, PPP2R5D, PPRC1, PPWD1, PRDM1, PRKAB1, PRKACB, PRKCI, PRMT5, PRMT7, PRND, PROM1, PROP1, PRPF18, PRPF3, PRPF4, PRR11, PRR7, PRRG2, PSAP,
PSEN1, PSENEN, PSMA3, PSMB1, PSMB10, PSMB4, PSMC1, PSMC3IP, PSMC4, PSMC6, PSMD3, PSMD4, PSME3, PSME3IP1, PSPC1, PSTPIP2, PTCD1, PTCD2, PTER, PTGES3, PTGES3L, PTK2, PTK6, PTPN1, PTPN12,
PTPN13, PTPN22, PTPRO, PTRH2, PTS, PUM3, PUS3, PUS7L, PWP1, PXN, PYGB, QKI, R3HDM1, RAB10, RAB13, RAB18, RAB21, RAB25, RAB2B, RAB30, RAB4B, RABEPK, RABGGTB, RABIF, RAC2,
RAD21, RAD23A, RAD9A, RAET1G, RALGAPA1, RALGAPB, RAMAC, RANBP3, RANGAP1, RANGRF, RAP2B, RASA3, RBBP5, RBM12B, RBM15, RBM19, RBM27, RBM39, RBM47, RBM4B, RBM5, RBM6, RCBTB1, RCC1, RCN1,
RCOR1, RCSD1, RDH14, RECQL, RECQL5, REEP5, REM1, RESF1, RETSAT, REV3L, REXO2, REXO4, RFC2, RFX2, RFXAP, RGL1, RGS14, RGS5, RGS9, RHEX, RHOT1, RIC1, RILPL2, RINT1, RIOK1,
RIOK2, RIOX1, RIPK3, RIPOR1, RIPOR2, RIT1, RMND1, RNASEH2A, RNASEL, RNF11, RNF113A, RNF141, RNF212B, RNF43, RNF7, RNPEPL1, RO60, RPA3, RPAIN, RPIA, RPL10A, RPL11, RPL22L1, RPL23, RPL27,
RPL34, RPL35, RPL36AL, RPL38, RPL5, RPLP1, RPS10, RPS10-NUDT3, RPS12, RPS13, RPS15, RPS19, RPS19BP1, RPS27, RPS4X, RPS6, RPS6KB1, RPS7, RPUSD2, RRP36, RRS1, RSBN1, RSL1D1, RSL24D1, RSU1,
RTCB, RTN3, RUNDC1, RWDD1, RWDD4, S100A11, S100B, S1PR1, SAMSN1, SART1, SBNO1, SBSPON, SCAF11, SCAI, SCAMP4, SCAPER, SCGB2B2, SCIMP, SCN2A, SCNM1, SCUBE2, SDHAF2, SDR39U1, SEC14L1, SEC14L6,
SEC22B, SEC24A, SEL1L, SELENOH, SELENOP, SELL, SELPLG, SEMA6A, SEPSECS, SEPTIN6, SERAC1, SERINC1, SERINC3, SERP1, SERPINE1, SERPINI1, SETDB2, SF3B1, SF3B4, SF3B5, SFT2D3, SGO1, SGSM2, SGSM3, SGTA,
SGTB, SH2D5, SH3GLB1, SHBG, SHOC2, SIK2, SIKE1, SINHCAF, SIPA1L1, SIRT4, SKA3, SKIC3, SLC14A1, SLC14A2, SLC16A13, SLC16A7, SLC17A5, SLC17A7, SLC25A12, SLC25A16, SLC25A29, SLC25A34, SLC25A44, SLC25A46, SLC30A6,
SLC31A1, SLC33A1, SLC35A2, SLC35B3, SLC35B4, SLC35E1, SLC35E3, SLC35E4, SLC35F2, SLC37A3, SLC39A1, SLC39A3, SLC49A4, SLC66A1LP, SLC7A6OS, SLC7A8, SLC9A1, SLC9A9, SLCO2B1, SLFN13, SLIRP, SLTM, SLU7, SLX4IP, SMARCC1,
SMC2, SMG7, SMIM19, SMIM26, SMIM8, SMU1, SNAPC3, SNRNP200, SNRNP70, SNRPA, SNRPC, SNRPD1, SNRPE, SNX1, SNX11, SNX19, SNX27, SNX5, SOAT1, SOS2, SP110, SP7, SPAG1, SPAG5, SPAG6,
SPAG9, SPATA13, SPATC1, SPG11, SPHK2, SPI1, SPIRE2, SPNS2, SPNS3, SPOUT1, SPPL2B, SPRR2G, SPTLC1, SRBD1, SRCAP, SRGAP3, SRP19, SRP9, SRPK2, SRRM5, SRSF1, SRSF11, SRSF2, SRSF3, SSH2,
SSR2, ST20, ST3GAL1, ST3GAL4, ST6GALNAC6, ST8SIA4, STAG1, STAP2, STAT2, STBD1, STK16, STK32C, STK36, STK40, STRADA, STRAP, STX12, STX6, STX8, STXBP1, STXBP4, SUB1, SUFU, SUGT1, SUOX,
SUPT7L, SWAP70, SYF2, SYTL1, SYTL3, TAF11, TAF12, TAF13, TAF5, TARS1, TARS2, TATDN3, TBC1D1, TBC1D10C, TBC1D15, TBC1D17, TBC1D23, TBCD, TBCE, TBCEL, TBL1XR1, TBL2, TBL3, TBP, TBXAS1,
TCEANC2, TCHP, TCP1, TEN1, TERF1, TESC, TESK1, TESK2, TESPA1, TFB2M, TFIP11, TFRC, TGDS, THAP5, THAP9, THG1L, THOP1, THYN1, TIA1, TIAL1, TICAM1, TIGD1, TIMELESS, TIMM10, TIMM21,
TIMM44, TIMM9, TIMMDC1, TLCD1, TLE6, TLN1, TLNRD1, TLR1, TLR3, TLR6, TM2D1, TMBIM1, TMC8, TMED5, TMEM102, TMEM106C, TMEM116, TMEM120A, TMEM126A, TMEM126B, TMEM135, TMEM14B, TMEM160, TMEM161A, TMEM169,
TMEM175, TMEM242, TMEM250, TMEM258, TMEM267, TMEM35B, TMEM53, TMEM60, TMEM67, TMEM71, TMTC3, TMX1, TMX4, TNFRSF10A, TNFRSF10B, TNFRSF17, TNFRSF21, TNFSF10, TNFSF15, TNIK, TNNC1, TNRC6B, TOB2, TOGARAM1, TOMM22,
TOMM34, TOMM40L, TOMM5, TOP1, TOR2A, TP53RK, TPD52L2, TPR, TPT1, TRADD, TRAF2, TRAF3IP3, TRAFD1, TRAJ34, TRAJ35, TRAPPC1, TRAPPC11, TRAPPC12, TRAPPC3L, TRAV6, TRBV6-5, TRGV1, TRIB3, TRIM28, TRIM34,
TRIM37, TRIM4, TRIM44, TRIP10, TRIP4, TRIT1, TRMT10C, TRMT11, TRMT2A, TRMT6, TRMT61B, TRPV2, TRPV3, TSEN15, TSGA10, TSPAN14, TSPAN3, TST, TSTD1, TTC19, TTC23, TTC27, TTC39B, TTLL5, TTPAL,
TUBD1, TUBG1, TUT1, TXNDC16, TXNL1, TYW5, U2AF1L4, UBA3, UBA52, UBA7, UBAC2, UBAP1, UBE2Q1, UBE2R2, UBE2W, UBE4A, UBLCP1, UBQLN1, UBR1, UBXN1, UBXN2A, UBXN4, UGGT2, UMOD, UNC13D,
UPK1B, UQCR11, UQCRB, UQCRQ, URM1, USHBP1, USO1, USP2, USP3, USP39, USP49, USP54, UTP20, UTP3, VAMP2, VAMP8, VASH2, VCPKMT, VDAC2, VEPH1, VMP1, VPS11, VPS25, VPS29, VPS33A,
VPS41, VPS50, VPS8, WASHC5, WBP11, WDFY2, WDR17, WDR33, WDR4, WDR5B, WDR62, WDR7, WDR83, WDR89, WEE1, WFDC3, WNT2B, XKR9, XPA, XPNPEP2, XPOT, XPR1, XRCC2, XRCC4, YARS1,
YEATS4, YJU2B, YTHDF3, ZBED11, ZBTB17, ZBTB26, ZBTB32, ZBTB35, ZBTB4, ZBTB41, ZBTB5, ZC2HC1A, ZC3H13, ZC3H15, ZCCHC4, ZCRB1, ZDHHC16, ZDHHC7, ZFAND6, ZFP14, ZFP36L1, ZFP90, ZFYVE1, ZFYVE9, ZGPAT,
ZHX1-C8orf76, ZHX2, ZKSCAN1, ZKSCAN3, ZKSCAN8, ZMYM4, ZNF101, ZNF134, ZNF141, ZNF146, ZNF165, ZNF169, ZNF17, ZNF174, ZNF175, ZNF181, ZNF19, ZNF20, ZNF205, ZNF213, ZNF217, ZNF221, ZNF222, ZNF224, ZNF230,
ZNF233, ZNF234, ZNF236, ZNF25, ZNF282, ZNF284, ZNF30, ZNF302, ZNF304, ZNF318, ZNF322, ZNF324, ZNF324B, ZNF337, ZNF345, ZNF35, ZNF350, ZNF366, ZNF44, ZNF442, ZNF451, ZNF461, ZNF510, ZNF511, ZNF511-PRAP1,
ZNF514, ZNF524, ZNF526, ZNF527, ZNF549, ZNF552, ZNF564, ZNF567, ZNF569, ZNF571, ZNF576, ZNF585A, ZNF586, ZNF587B, ZNF589, ZNF599, ZNF607, ZNF620, ZNF622, ZNF624, ZNF671, ZNF699, ZNF709, ZNF74, ZNF740,
ZNF772, ZNF776, ZNF778, ZNF780A, ZNF780B, ZNF785, ZNF789, ZNF79, ZNF8, ZNF81, ZNF821, ZNF829, ZNF836, ZNF84, ZNF850, ZNF862, ZNHIT6, ZPBP2, ZSCAN12, ZSCAN21, ZSCAN25, ZSCAN30, ZSCAN32, ZSWIM1, ZSWIM3,
ZSWIM8, ZWINT, ZZZ3
